# response to fungicide (GO:0060992)

Organism: Rattus norvegicus
Source: miEAA, GO Annotations indirect mature

microRNAs (5):
rno-miR-181a-5p, rno-miR-206-3p, rno-miR-132-3p, rno-miR-433-3p, rno-miR-139-5p
